Organism: Saccharomyces cerevisiae S288C
Source: Alliance of Genome Resources disease annotations
Evidence codes: IEA electronic annotation

Associated genes (1):
- DUN1 (serine/threonine protein kinase DUN1): implicated via orthology, IEA based on CHEK2 (Hsa)

Disease: male breast cancer
A breast cancer that occurs in males.
Identifier: DOID:1614
Synonyms: malignant neoplasm of male breast
Parent terms: is a breast cancer; is a Male Breast Neoplasms
